Gene list: disease of cellular proliferation
Species: Homo sapiens
Database: Harmonizome dataset DISEASES Experimental Gene-Disease Association Evidence Scores
Description: A disease that is characterized by abnormally rapid cell division. (Human Disease Ontology, DOID_14566)
Set type: disease
Association: gene-disease associations by integrating evidence from experimental studies
Measurement: genetic association by data aggregation from genome-wide association and other genetic association studies

Genes (560):
CCND1, MRPS30, MAP3K1, TIPARP, ASCL2, HLA-C, BNC2, KITLG, HECTD4, NKX3-1, MSMB, PRKAA1, FOXE1, CDK10, ALDH2, TERT, ITGA6, DBNDD1, RUNX1, ACAD10, TARDBP, ADH1B, IRF4, KLK3, HLA-A,
JAK2, IKZF1, MYC, KIF1B, VTI1A, RGS17, PRRT1, BARD1, EGR2, ADH7, SPATA33, CDYL2, ADAM29, ZGPAT, LILRA3, MICB, PRL, BAK1, DNAJC1, PIGU, ARID5B, DIRC3, RPL6, VAMP8, DLG2,
PDLIM5, ELL, PGPEP1, VPS53, HNF4G, SPRY4, DDX1, MLLT10, EBF1, FERMT2, KCNU1, TET2, DNAH11, RAD23B, SLK, ERBB4, LMO1, TYR, SHANK2, BACH1, PAX9, ZNF652, SIDT1, TFF1, MICA,
AFM, MTMR3, WSB1, SHBG, ERICH4, ITPR1, MIPEP, RFX6, HLA-DRB1, BET1L, PADI6, UST, TCN2, TUBA1C, UNC5CL, APOBEC3A, SNX32, TACC3, DMRT1, ANP32A, MMP7, CCNE1, PPP1R14A, LSP1, MDM4,
TBX3, HACE1, RPLP1, KLF12, NAT2, HLA-J, HOXD3, PRLHR, C6orf15, RBM19, ARHGEF5, EBF2, SLC14A1, ARNT, POU5F1B, TNFRSF6B, TAFA5, CLPTM1L, AQP4, NR5A2, PSCA, SHROOM2, WDR11, RAD51B, EEFSEC,
APOM, DAB2, CCDC88C, GOPC, TRIM8, SLC22A3, CHMP4C, ATP1B2, ITPR2, FLACC1, CENPBD1P, HNF1B, EIF2S2, NHS, TOX3, HLA-DQA2, NRG1, EPAS1, MBIP, BABAM1, KRT5, ZBTB20, PLCE1, SLC22A1, MYEOV,
FLJ40194, TNFRSF19, NUDT11, IRF8, MLPH, ATM, MX2, EMID1, KLF5, ZMIZ1, PRKD2, CSNK1A1, FARP2, NOTCH4, PYGL, SRP14, PDE2A, FOXQ1, ARMC2, EHBP1, GRM4, RANBP9, TP63, REEP3, LGR6,
FGFR2, HYKK, TBX5, PEX14, RALY, CHEK2, AR, STXBP4, LIN28B, PHLDB1, HELQ, NCOA6, PTHLH, KLF4, DLX2, IL13, MECOM, TGFBR2, DCLRE1B, NAA25, SLC4A7, XXYLT1, LMTK2, GSPT2, FAM9A,
ZEB2, PAPOLG, MAGED1, ZBTB38, KCNN3, TRIM27, ULK4, THADA, IER3, VGLL3, SCARB1, TCF7L2, CDCA7, OR8U3, PDE4D, RNF146, IL17F, GRHL1, UBAC2, OR10W1, RBBP8NL, ATF7IP, FGF10, FTO, ANKLE1,
HSD17B12, AREG, ITGA4, BRCA2, ABO, LRMDA, EGFR, DCC, NID1, ITGA9, EIF4E2, FOXP4, LDAH, COL1A1, MAP1LC3B2, PARP1, SIAH2, HLA-DQA1, DYNC2H1, ST8SIA6, TIGD4, SGK1, CDKN2A, KLK15, MTAP,
SEMA5B, ZNF365, CEP152, UGT1A3, MC1R, CCDC170, DKK1, P3H2, CHMP2B, PCSK9, TFRC, GNA12, GLB1, SAXO1, KRT8, CTBP2, SBF2, CENPE, SP140, OSR1, SLC45A2, MYH7B, NLRC5, MYRIP, NEK10,
SOS2, BICD1, EIF3H, IRX4, ETS2, CDC42BPB, ZNF221, CEBPE, ANKRD11, NAALADL2, CNTF, TNIP3, DTNB, GLG1, DPP6, KIF16B, HSCB, MUC1, ANKRD7, FKRP, CSF1R, TNPO3, GDI2, CMKLR1, ADAMTS6,
HTR1E, TAC1, OTX1, CHST9, EHD3, CYP19A1, RAD52, PKIA, SLC35A3, LDLRAD4, CRACD, PLA2G5, BUB3, TBC1D2B, TNNT3, SLC71A1, CETN3, UPF2, KCNC2, TCL1A, CYLC2, CLDN11, SERPINA6, BLACE, PDZD2,
SPATS2L, WNT4, IL15, PPP2R5E, PCDH11X, CNTN4, BAIAP2L1, PRB2, ASB14, ADAMTS17, PTPRJ, CDKN2B, SYK, MEOX2, SLCO3A1, SNX17, DGKH, STAMBPL1, SSBP2, SLC25A31, RNASE9, LRRC31, FANCA, SKAP1, ACTA2,
DDC, TGM5, DAPK1, PLA2G6, ZNF276, PIEZO2, ROPN1L, IGF1, PLEKHA8, TRMT13, DPEP1, EYS, JAZF1, PTH2R, MRTFA, ITGA1, CFB, INTS10, ABCC4, ESR1, TSEN2, CDH9, SKA1, ADD2, UCK2,
ATE1, ALG10B, NCOA3, SLC12A2, AKAP9, AMIGO2, BPIFB1, ANXA9, PTPN4, CTDSPL, SASS6, ANK2, CAAP1, TBXAS1, DIAPH3, EVC, FHIT, CTNND2, WLS, PTMA, RYR2, DELEC1, SLC10A2, CLVS2, KCNE4,
PPP4R4, ITGB8, GRM7, CPS1, STAG3L4, CHL1, DGKB, MIER2, HAPLN1, GRID1, FABP12, PKHD1, FHOD3, TNFRSF21, BEST1, RBMS3, NCKAP5, SNED1, ELMO1, LMOD1, ADAMTS16, CNBD2, TENT5A, TNRC6B, CD200R1L,
EFCAB11, GALC, RNF149, ZNF280B, TNC, ANXA13, DSCAM, VSTM2A, MYOCD, CADPS, ST6GALNAC3, PPARGC1A, LACC1, INSC, CNTN6, CRBN, BPIFA3, SEC14L5, ACOXL, ADCK1, ADGRF3, MMADHC, PLCL1, CPEB1, HNRNPA1P4,
FAM91A1, ABLIM1, CCDC178, ZNF407, TMTC2, GKN1, SETBP1, CENPF, ZNF28, PLXNC1, POM121L12, KIF13A, SPATA16, NOX3, LUZP2, CEP85L, PRSS55, BRMS1L, MAGI2, PTGER4, C16orf78, ZNF320, RIT2, SLC45A1, RIF1,
PRMT3, RGS3, ASB13, PDE4B, OSBPL6, KCNIP4, ANKS1A, USH2A, ROBO2, DOCK4, KCNMB2, SFPQ, GRIK1, DCLK1, MYO1D, FAM124A, GPC5, CDON, BIK, PLCB1, PELI1, KXD1, FBN1, FARP1, CPNE7,
CAST, NDFIP2, SMYD3, LAMA1, KIAA0825, DLST, FGF12, ENPEP, FYCO1, LMBRD2, PRKN, NCOA2, CFHR2, ZNF577, POLR1D, GCSAML, BPTF, THSD7B, ERAP1, CRP, HHIP, BACH2, DCP1B, MAML2, TIGAR,
CDH8, BCAS3, NXPH2, PRPSAP2, IL1RAP, RNF43, LIPC, NWD2, NPFFR1, GATA3, SHH, CACNA1C, CYP4B1, CDKAL1, TASOR2, DISC1, GTF2H1, DLEU1, METTL4, PCSK1, HS3ST4, PCDH9, NALCN, HCN1, MUC21,
SLC8A1, RELN, PARD3, SLC35D2, C8orf34, FBXO11, CHRNA3, SCAND3, GALNT15, TLR6
